Organism: Mus musculus
Source: Enrichr library WikiPathways 2016
Set type: genes taking part in a curated pathway
Resource: http://www.wikipathways.org/index.php/Download_Pathways

Genes (25):
Il6 Csf3 Il11 Csf1 Ifna4 Cxcl2 Ifnb1 Il13 Il1a Il7 Il4 Pdgfa Il1b Il12a Il2 Cd4 Tgfb1 Il12b Il10 Csf2 Tnf HLA-DRB5 Ifng Il5 Il15

Gene set: Cytokines and Inflammatory Response (BioCarta) Mus musculus WP222
